Organism: Bos taurus
Source: Gene Ontology annotations
Aspect: biological process
Evidence codes: IBA biological aspect of ancestor; IEA electronic annotation

Genes annotated directly (3):
- AKAP6 (A-kinase anchoring protein 6): involved in, IEA
- KCNB1 (potassium voltage-gated channel subfamily B member 1): involved in, IBA; IEA
- SCN11A (sodium voltage-gated channel alpha subunit 11): involved in, IEA

Genes annotated directly: involved in, IBA (21):
- KCND2 (potassium voltage-gated channel subfamily D member 2)
- KCNG4 (potassium voltage-gated channel modifier subfamily G member 4)
- KCNG1 (potassium voltage-gated channel modifier subfamily G member 1)
- GNA15 (G protein subunit alpha 15)
- GNA14 (G protein subunit alpha 14)
- KCNG3 (potassium voltage-gated channel modifier subfamily G member 3)
- KCNS2 (potassium voltage-gated channel modifier subfamily S member 2)
- KCNC3 (potassium voltage-gated channel subfamily C member 3)
- KCNA2 (potassium voltage-gated channel subfamily A member 2)
- KCNS1 (potassium voltage-gated channel modifier subfamily S member 1)
- KCNC1 (potassium voltage-gated channel subfamily C member 1)
- KCNB2 (potassium voltage-gated channel subfamily B member 2)
- KCNA10 (potassium voltage-gated channel subfamily A member 10)
- KCND1 (potassium voltage-gated channel subfamily D member 1)
- KCNV2 (potassium voltage-gated channel modifier subfamily V member 2)
- KCNV1 (potassium voltage-gated channel modifier subfamily V member 1)
- KCNA4 (potassium voltage-gated channel subfamily A member 4)
- GNA11 (G protein subunit alpha 11)
- KCNA6 (potassium voltage-gated channel subfamily A member 6)
- KCNA5 (potassium voltage-gated channel subfamily A member 5)
- KCNA7 (potassium voltage-gated channel subfamily A member 7)

Further genes annotated to more specific terms (29):
MYH14 RYR2 SCN1B CACNA1D SCN2A FKBP1B SCN4B SCN1A MTOR ANK2 SCN4A SCN5A KCNMA1 SCN2B CNTNAP1 KCNQ1 SCN3B SNTA1 KCNJ5 CACNA2D1 HCN4 TRPM4 KCNMB1 KCNJ2 KCNH2
SCN10A ASIC5 KCNMB4 YWHAH

GO term: action potential
A process in which membrane potential cycles through a depolarizing spike, triggered in response to depolarization above some threshold, followed by repolarization. This cycle is driven by the flow of ions through various voltage gated channels with different thresholds and ion specificities.
Identifier: GO:0001508
Parent terms: is a regulation of membrane potential
Child terms with annotated genes: neuronal action potential (9); cardiac muscle cell action potential (20); membrane depolarization during action potential (16); membrane repolarization during action potential (6); action potential propagation (2); action potential initiation (1); regulation of skeletal muscle contraction by action potential (1)
